# er membrane protein complex

Organism: Homo sapiens
Source: Harmonizome dataset COMPARTMENTS Text-mining Protein Localization Evidence Scores
Set type: cellular component
Association: protein-cellular component associations from automated text-mining of biomedical literature
Measurement: association by text-mining

A transmembrane protein complex that is involved in protein folding in the endoplasmic reticulum. In S. cerevisiae, it has six members: EMC1, EMC2, AIM27, EMC4, KRE27, and EMC6. (Gene Ontology, GO_0072546)

Genes (75):
- INSIG2 (insulin induced gene 2)
- INSIG1 (insulin induced gene 1)
- ERLIN2 (ER lipid raft associated 2)
- AMFR (autocrine motility factor receptor)
- TMUB1 (transmembrane and ubiquitin like domain containing 1)
- DNAJC12 (DnaJ heat shock protein family (Hsp40) member C12)
- HMGCR (3-hydroxy-3-methylglutaryl-CoA reductase)
- ORM2 (orosomucoid 2)
- ARL6IP1 (ARL6 interacting reticulophagy regulator 1)
- SEC61A1 (SEC61 translocon subunit alpha 1)
- ICMT (isoprenylcysteine carboxyl methyltransferase)
- VCP (valosin containing protein)
- REEP5 (receptor accessory protein 5)
- TRAM1 (translocation associated membrane protein 1)
- SNRPA1 (small nuclear ribonucleoprotein polypeptide A')
- RNF139 (ring finger protein 139)
- LCMT1 (leucine carboxyl methyltransferase 1)
- PIGL (phosphatidylinositol glycan anchor biosynthesis class L)
- SCAP (SREBF chaperone)
- REEP1 (receptor accessory protein 1)
- GPAA1 (glycosylphosphatidylinositol anchor attachment 1)
- SYVN1 (synoviolin 1)
- NHS (NHS actin remodeling regulator)
- PIGT (phosphatidylinositol glycan anchor biosynthesis class T)
- RCE1 (Ras converting CAAX endopeptidase 1)
- PITPNM1 (phosphatidylinositol transfer protein membrane associated 1)
- CANX (calnexin)
- ZFYVE1 (zinc finger FYVE-type containing 1)
- ID4 (inhibitor of DNA binding 4)
- ORMDL2 (ORMDL sphingolipid biosynthesis regulator 2)
- CLN6 (CLN6 transmembrane ER protein)
- TBCE (tubulin folding cofactor E)
- SCD (stearoyl-CoA desaturase)
- PCTP (phosphatidylcholine transfer protein)
- FLAD1 (flavin adenine dinucleotide synthetase 1)
- DAD1 (defender against cell death 1)
- CKAP4 (cytoskeleton associated protein 4)
- ORMDL1 (ORMDL sphingolipid biosynthesis regulator 1)
- SEC63 (SEC63 protein translocation regulator)
- ATL1 (atlastin GTPase 1)
- H6PD (hexose-6-phosphate dehydrogenase/glucose 1-dehydrogenase)
- TSHB (thyroid stimulating hormone subunit beta)
- SRPRA (SRP receptor subunit alpha)
- CERT1 (ceramide transporter 1)
- BCAP31 (B cell receptor associated protein 31)
- SLC5A7 (solute carrier family 5 member 7)
- HYOU1 (hypoxia up-regulated 1)
- XDH (xanthine dehydrogenase)
- IL2RA (interleukin 2 receptor subunit alpha)
- PRRC2A (proline rich coiled-coil 2A)
- REST (RE1 silencing transcription factor)
- ID3 (inhibitor of DNA binding 3)
- STX5 (syntaxin 5)
- SIL1 (SIL1 nucleotide exchange factor)
- USH2A (usherin)
- OSBP (oxysterol binding protein)
- GABARAP (GABA type A receptor-associated protein)
- ZMPSTE24 (zinc metallopeptidase STE24)
- ID2 (inhibitor of DNA binding 2)
- MAEA (macrophage erythroblast attacher, E3 ubiquitin ligase)
- RAB5A (RAB5A, member RAS oncogene family)
- GNAS (GNAS complex locus)
- CHKA (choline kinase alpha)
- NOTCH1 (notch receptor 1)
- SELENOS (selenoprotein S)
- BST2 (bone marrow stromal cell antigen 2)
- SERPINA1 (serpin family A member 1)
- ORM1 (orosomucoid 1)
- F9 (coagulation factor IX)
- MECOM (MDS1 and EVI1 complex locus)
- KLF10 (KLF transcription factor 10)
- POR (cytochrome p450 oxidoreductase)
- SREBF2 (sterol regulatory element binding transcription factor 2)
- DNAJB1 (DnaJ heat shock protein family (Hsp40) member B1)
- ORMDL3 (ORMDL sphingolipid biosynthesis regulator 3)
